Relations of Homo sapiens GPD1L in curated interaction databases, through Pathway Commons

GPD1L interacts with ACO2 (BioGRID) [PMID 26344197]; AIFM1 (BioGRID) [PMID 33961781]; ALDOA (BioGRID) [PMID 26344197]; ALDOC (BioGRID) [PMID 26344197]; ART3 (BioGRID) [PMID 26186194]; BSG (IntAct/BioGRID) [PMID 26186194, 28514442, 33961781]; CCL16 (BioGRID) [PMID 33961781]; CCL5 (IntAct/BioGRID) [PMID 28514442, 33961781]; CD80 (BioGRID) [PMID 33961781]; CHODL (BioGRID) [PMID 33961781]; CKMT1A (BioGRID) [PMID 26344197]; CKMT1B (BioGRID) [PMID 26344197]; CST8 (BioGRID) [PMID 33961781]; CUL4A (BioGRID) [PMID 32235678]; CYCS (BioGRID) [PMID 26344197]; DKKL1 (IntAct/BioGRID) [PMID 28514442, 33961781]; ELAVL1 (BioGRID) [PMID 19322201]; FAM174A (IntAct/BioGRID) [PMID 28514442, 33961781]; FAS (IntAct/BioGRID) [PMID 26186194, 28514442, 33961781]; FCER1A (BioGRID) [PMID 33961781]; FH (BioGRID) [PMID 26344197]; GAPDH (BioGRID) [PMID 26344197]; GLMP (IntAct/BioGRID) [PMID 28514442, 33961781]; GNPNAT1 (BioGRID) [PMID 26344197]; GOLGA8G (BioGRID) [PMID 33961781].
GPD1L interacts with GPD1 (IntAct/BioGRID) [PMID 28514442, 33961781]; GPR17 (BioGRID) [PMID 33961781]; GPR45 (BioGRID) [PMID 33961781]; GPT2 (BioGRID) [PMID 26344197]; H1-4 (BioGRID) [PMID 33961781]; HCST (BioGRID) [PMID 33961781]; HRAS (IntAct/BioGRID) [PMID 34591612]; ISLR (IntAct/BioGRID) [PMID 26186194, 28514442, 33961781]; KLRC1 (BioGRID) [PMID 33961781]; KLRC4 (BioGRID) [PMID 33961781]; LAMP2 (IntAct/BioGRID) [PMID 28514442, 33961781]; MICB (BioGRID) [PMID 33961781]; MYH7B (BioGRID) [PMID 26344197]; NDUFA4 (BioGRID) [PMID 33961781]; PALM2AKAP2 (BioGRID) [PMID 26186194, 33961781]; PGM1 (BioGRID) [PMID 26344197]; PHGDH (BioGRID) [PMID 26344197]; PLEKHA4 (BioGRID) [PMID 31091453]; PYCR3 (BioGRID) [PMID 26344197]; S100A4 (BioGRID) [PMID 35831314]; SCN5A (IntAct) [PMID 19666841]; SLAMF8 (BioGRID) [PMID 33961781]; SLC22A4 (BioGRID) [PMID 33961781]; SLC3A2 (BioGRID) [PMID 33961781]; SPANXN5 (BioGRID) [PMID 33961781].
GPD1L interacts with SSR2 (BioGRID) [PMID 33961781]; TACSTD2 (BioGRID) [PMID 33961781]; TGOLN2 (IntAct/BioGRID) [PMID 26186194, 28514442, 33961781]; TMEM9 (BioGRID) [PMID 33961781]; TPI1 (BioGRID) [PMID 26344197]; TRIM67 (BioGRID) [PMID 36215168]; UPP1 (BioGRID) [PMID 26344197].